Organism: Aspergillus nidulans FGSC A4
Source: Gene Ontology annotations
Aspect: biological process
Evidence codes: IMP mutant phenotype

Genes annotated directly (1):
- ANIA_09090 (RNA-binding protein rrmA): acts upstream of or within, IMP PMID:23841692

GO term: positive regulation of cellular response to oxidative stress
Any process that activates or increases the frequency, rate or extent of cellular response to oxidative stress.
Identifier: GO:1900409
Synonyms: up regulation of cellular response to oxidative stress; up-regulation of cellular response to oxidative stress; upregulation of cellular response to oxidative stress
Parent terms: is a positive regulation of cellular process; is a regulation of cellular response to oxidative stress; is a positive regulation of response to oxidative stress
Regulates: positively regulates cellular response to oxidative stress
